BX-912
Homo sapiens, Harmonizome dataset LINCS KinomeScan Kinase Inhibitor Targets

Set type: small molecule
Association: kinase-small molecule associations by percent inhibition of kinase by small molecule
Measurement: chemical bioactivity

Genes (127):
TAOK3 FLT4 ULK3 ULK1 NIM1K MKNK2 RET STK17A PRKX PTK2 MAP4K2 EPHB6 NTRK1 IRAK1 FGFR1 CSNK2A1 MAP3K3 ULK2 PKN1 RIPK4 MARK3 TAOK1 SLK MARK2 CHEK1
SIK1 MYLK2 STK26 NEK5 RIOK3 STK3 NEK6 MARK1 NTRK2 MAP3K9 NEK7 MERTK STK16 PIP4K2B ROCK2 CDK7 ROCK1 BLK IRAK3 TBK1 BMPR1B STK33 TNIK CIT MAP3K11
SYK SBK3 PIP5K1A FGFR3 AXL HIPK1 DAPK1 GAK TNK1 CSF1R AURKA HIPK2 PAK5 MAPK15 CDKL5 FGFR4 STK24 HIPK4 CAMKK2 MELK CLK2 TIE1 PHKG1 PDPK1 STK17B
MAP4K4 NTRK3 PAK3 AAK1 STK11 LCK DYRK2 SBK1 HIPK3 NUAK2 SRC PAK4 DAPK3 CHUK SRPK1 MINK1 ANKK1 MET ITK NEK9 PKN2 FGFR2 CAMK1D IKBKE CDKL2
INSRR ACVR2B TTK BTK TAOK2 PRP4K SRPK2 GRK4 BRSK2 SRPK3 NEK2 ACVR2A MYLK4 SIK3 ZAP70 BRSK1 ABL2 SIK2 FYN PTK2B IKBKB PHKG2 DMPK MUSK MAP4K5
MAP3K13 CILK1
